Organism: Homo sapiens
Source: Harmonizome dataset CCLE Cell Line Gene Expression Profiles
Set type: cell line
Association: gene-cell line associations by differential expression of gene across cell lines
Measurement: gene expression by microarray

High expression (314):
SLC35E3 COL1A2 CHSY3 SEC61G SEC24D TMX3 COL5A2 COL3A1 COL15A1 LINC00466 CDH13 SOFU1 OMD ADGRG7 PLXDC1 IL22 ASPN PLPPR4 DDR2 MDM2 LUM LOC643733 RGS3 HSPB3 PALM2AKAP2
OLFML2B SH3BGR GOLM2 ANKAR PCOLCE RFTN2 PLSCR4 LINC00597 COL5A1 CDH11 PREPL FIBIN SCRG1 USP6 CYP27C1 HMCN1 VCAM1 GARIN6 COL21A1 MAP1A PCDHB9 SPAG8 CIMIP6 LINC02907 ST6GAL2
COL1A1 SPATA31F2P SEC31A EEA1 LOC284798 ARMCX3 PRB1 CCPG1 KALRN ARFGAP3 GARIN1A SPARC ZNF25 GLT8D2 LNPK LOC100130548 ANOS1 F2R DLC1 DSPP KIAA1755 DNM3OS ZCWPW2 CYP2A6 SKI
FAP LOC100506207 ANGPT1 CKAP4 ECM2 LRRC15 POSTN ZNF469 SEPTIN11 SMG7-AS1 LOC100507562 VGLL3 REM1 ATP6V1G3 IL17D NOTCH3 PZP C3orf80 PCDHB7 PRRC1 FKBP14 ARHGAP24 PCDHB4 GPR37L1 LOC100652768
DNAJB4 TEX35 PDGFRB SERPINH1 SPEG CMKLR1 MAGI1-IT1 PDGFA MAGI2 MEF2A COL5A3 LOC100507507 SSC5D CARMN GLP1R COL6A3 RAPH1 LOC145783 RNF11 SLITRK1 HOXD12 RAB23 SIDT2 SGCD SLIT2
CADM3 LILRB5 SCT SLC30A7 FUT5 KDELR2 SACS MIR22HG LATS2 LAPTM4A NPTN DYNLT3 LILRP2 RTN4 PRRX1 ABI3BP LOC100131655 TNFAIP6 ITGBL1 CYP46A1 WFDC9 FBXL5 ENPP7 FBN1 ARSJ
UBLCP1 GPX8 SORBS2 STXBP3 OGN CTRB2 MYADML2 POGLUT3 PAPPA2 ABCA8 TMEM263 LOC401324 TRIL GRIA3 WASHC4 TMF1 PCDHB10 GALNT16 AGTR1 CSPG4 C1GALT1 LINC01599 C11orf87 PDZRN3 IGDCC4
B3GNT9 SEMG2 FKBP7 ARHGAP20 NEO1 MRAP2 LINC00619 DMD CILK1 SLC16A8 CD81 LINC00305 ZNF880 ATXN1 BBS9 DPT SDC2 MAP3K7CL LYVE1 COL11A1 KLF10 CCDC185 FLACC1 TNR FBXL19-AS1
CHRNA2 RANBP3L ZNF135 TRAK2 TPPP2 MEGF10 ACSM1 PRM1 GDF10 HTR2A GORAB ATP2B1 CHD9 MKRN7P GIP CAMK2D EBF2 MYH7B TCTN1 SLC25A47 NCKAP1 IGSF11-AS1 FAT1 MFAP4 TMEM47
LOC100507384 LOC100506457 PCDH18 RP2 IGHV2-5 SLC16A11 DAB2 ARB2A GAL3ST4 SMAD5 SNORD8 CFAP46 MXRA5 PPP1R12A CCL27 NPVF DNAJB14 LAMB1 ARF4 A1BG-AS1 IRX3 ZDBF2 PDLIM2 TMEM167A IBTK
OPN4 CDR1 PSD3 STK38L NFATC2 SAMTOR PLXNA4 TEKT3 SSPN EPHA3 TMEFF2 TMTC3 LILRA4 LRRFIP1 PLEKHA3 DTWD1 BGN ADAMTS5 NME5 SRPX2 SHISA3 ITGB5 XGY2 SLITRK4 PHAX
GOT1L1 SH2D6 TSPEAR-AS2 TSPO2 NEK7 TSHZ3 SEL1L2 ITGAV SNORD114-3 ARMCX2 NAV3 ITGA11 CALML6 LOC100506718 ACVR1 TEX47 TAC4 DPYS LDB2 ARMC2 POM121L9P PHYHIP SMARCA1 PKD2 SLC14A1
RNF112 PLG LOC100506790 PRB4 LOC100507419 NMUR1 TRIB2 DOK5 UCP1 TSPAN5 GARIN4 TRIM50 GPC4 IFT80

Low expression (850):
GMPR2, LCMT1, RPL13A, NGDN, CARHSP1, PSMA6, PRPS1L1, RPS3, STOML2, E2F4, NDE1, DCAF11, RPS21, MMS19, TMEM160, THOC6, H3C3, MAPK3, NRL, GDE1, RANGAP1, PRORP, KIF22, PRMT5, CD2BP2,
SHARPIN, PALB2, NUBP1, RPS14, EXOSC1, RNF40, GFM2, ZNF689, NEDD8, PPP4C, TGDS, MED23, MRRF, ING1, IVL, HDGF, NACA4P, NOLC1, BORA, METTL17, NME6, MRPL38, UBN1, AIFM1, RNF126P1,
ZNF263, RPS16, MRPS2, FARSA, DIAPH1, RPL37A, PQBP1, BCO2, DPP3, DDX23, EARS2, DHTKD1, PRR14, DNAJA3, R3HCC1L, CDC123, MLLT10, TOMM34, SGF29, RRN3, CHCHD1, OXA1L, MKS1, LPIN3, HMOX2,
HPS6, MAGEC2, NDUFB8, ALDOA, PPIF, SLC28A2, EMC9, HAUS4, PMEL, YDJC, RPL8, NDUFAB1, UQCRC2, LOC100507391, MRPL10, PRDX3, LYPLA2, COX6B1, VTI1A, LINC02912, APEX1, SH2B1, C2, METTL21C, LOC653160,
LOC100505918, TRAP1, PPP5C, WDR74, CWF19L1, MRPL52, POLR3A, C14orf93, LSM4, PROSER1, ATXN2L, DCTPP1, PDCD11, NOC4L, MECR, SIRT7, CLN3, ZNF747, LDB1, IMP3, SAE1, POLR1D, MIR1915HG, ARL6IP1, SEC24C,
TFAM, IL17RE, CACUL1, ARL5B, POLR3E, LOC389906, NUDT16L1, TMEM132C, TRIM28, TWNK, LCE2B, RNF31, FAM162A, SLC22A12, NUDT5, STIP1, MGAT5B, NACA, EZR, COX8A, EIF4A3, C19orf25, GLRX3, PPP2R2D, GHITM,
TMEM186, LNX2, NOP53, CCDC51, KICS2, SLC68A1, FBXL19, HMX1, CXCR3, PCIF1, CDC40, DCTN5, PHB1, EYS, PARN, CSTF2, MRPS16, RACK1, SNRPD2, USP39, ACIN1, NPM1, TUSC2, KTI12, SLC25A39,
PRPF6, ARMH3, SMPD2, EXOSC5, PHF10, NAA60, N4BP3, ZNHIT2, RECQL4, COX14, OR8G2P, ATP5IF1, RPS24, CCNB1IP1, AMD1, BTF3, TOX4, DARS2, ASCC1, POLR1H, TUBGCP2, SNRPB, TOMM6, RNF114, SF3B5,
NET1, RXFP1, RNF126, HSPBP1, SHF, PARP2, RALGDS, HCFC1R1, SWSAP1, PPIH, MRPL11, EHMT2, NDUFS3, ZUP1, MAT2A, DCLRE1A, CLIC6, IGBP1, ATP5F1C, PHB2, GAPDH, IKZF5, COX5B, RPP25L, TOP3B,
DGUOK, CCT4, USPL1, TAOK2, PSME1, MRPL18, NFATC2IP, NUP107, NDUFB7, METTL26, ZNF511, EIF3H, NAIF1, BEGAIN, GPS1, USP54, COX4I1, DNAJC11, KIF26A, ZNF33B, ABT1, BCCIP, MRPS34, TRAF2, LGALS9,
SLC50A1, GLYR1, HIGD1B, MKNK1, ZFAS1, XPO6, RMND1, NHERF1, SMYD5, TLCD3B, RPL35A, KL, MAF1, DBF4B, ARHGAP19, RPP38, POLDIP3, IDH3B, NOXA1, CCDC120, RPS6KB2, RPL3, MED25, NAA16, BAG1,
TSEN54, SNRPC, ILF2, TMTC4, WNT7B, CDCA8, RGS18, POLR2H, SOD2, CSTF1, KDM3A, TRMT112, LYL1, HIF1AN, NPPC, COX5A, PATL1, DAXX, H2BC13, ZNF787, CCDC9, RBM17, HNRNPCL1, GTF3C5, BAZ2A,
GRID2, BTF3P11, PIM2, USP7, TSLIG3C, COASY, NHP2, HSP90AB1, GTF3C1, SEPHS2, LOC400654, CDK2AP2, NELFCD, CDK15, ARRDC1, PPP1CA, LINC00051, SLC25A5, RALY, CYP4F2, ZDHHC12, UCKL1, GGA2, TAF5, MRPS12,
RNPC3, CKS2, ATP5F1B, HARS2, OR51I2, PLA2G2A, CCT3, UBALD1, RPL38, BIRC5, ILRUN, TAS1R2, MARK2, PAGR1, PNOC, CDC42EP2, ATP5PO, CEP20, PRPF31, METTL3, VPS72, TAGAP, HSD17B10, NARS2, CYC1,
SAFB, ASPSCR1, MTFR2, MCCC2, C11ORF48, PARS2, FBXL6, CEP85, B3GALT4, SACK1D, OLAH, BEND3, MRPL12, PIH1D1, SLC26A3, NDUFA12, MRPL34, C21orf91, ECHS1, TRUB2, INO80E, RPS19, LOC100507634, VTCN1, LOC727924,
PYCR2, PIM3, ARFRP1, CISD1, PHKG2, FKBP8, FKSG29, KATNIP, BEND7, COMTD1, SMIM8, PRKCG, UBAC1, ECD, MAP3K11, ATG16L1, ASF1A, LTAP1, AGR2, MIEN1, WNT10B, SLC25A28, ADAT3, TTLL12, GALT,
MARS2, MICU1, IGFALS, SLC25A10, PCID2, CCDC28A, B4GALT3, MTNAP1, MEPE, PHETA1, EIF3K, RABEP2, RPL4, CENPW, MAP3K9, SNRPA, COQ7, TNK2, ALG3, TROAP, PNPO, TPX2, FANCG, H4C3, PRR22,
RTN4IP1, FBL, ELMOD3, POC5, EFTUD2, RBM42, IGFLR1, PLEKHJ1, GTF3A, BTNL3, RPLP2, UBTF, GET4, HDDC3, STX10, AURKB, DPM2, TARS2, CLPP, DYDC2, NUP98, WFDC10B, SNORA68, FOXJ1, C6orf136,
DNASE1, COX7C, MKI67, NSMCE4A, LAMTOR5, MYLK-AS1, PABPC5, NDUFS6, PRKY, GFER, CTNNBL1, HAPSTR1, PPP2R1A, CHCHD2, TIMM17B, CDC20B, TRIM25, ARVCF, ZNF200, ENSA, IL34, FAM174C, ACSBG2, AGTR2, PLPBP,
GGA3, PMF1, WDR59, VAT1L, UFC1, VPS25, ACTR1A, POLD1, PSMB1, MRPL22, FOXO4, METTL22, SARS2, C14orf119, SORCS1, DNAJB1, PARL, LRAT, PPT2, CNNM3, NUDT21, DOHH, A2ML1, NDUFS2, ABRAXAS2,
JPT1, FAU, REXO4, CHTF18, CHD8, NPM3, MVB12A, MIPEP, MRPL48, BUB1, DCLRE1C, NFYC, ALYREF, RNF32-DT, VMA22, SYNGR2, HIRIP3, PAX4, ESPL1, TSPAN14, NDUFV1, RBBP6, MIR7-3HG, FLAD1, SS18L2,
EXOSC4, PMPCA, CLEC16A, RRP12, CSF2RA, PDCD2L, HIGD2A, CRTC2, PCSK1N, ACAA2, EIF2B5, TKT, PPFIA3, OTUB1, MAD2L1BP, ANKS3, NUP43, DUOXA2, ANKRD39, PFDN1, PRPS1, ALAS1, PET100, MRPL37, POLR3K,
ALKBH4, OGFOD2, MAPRE1, DPF2, RNF220, PKMYT1, B4GALNT2, CYP21A2, AURKA, PPIL2, COQ9, ZNF174, FLOT2, TMED6, OSCAR, IL17RA, SLC22A31, TDRD5, RASGRF1, TRIM62, FBXL15, SSNA1, WTAP, SAMD12, CDK5RAP1,
GTF2H4, ARF1, OSGEP, HASPIN, CCDC97, RHPN1-AS1, KCNH2, SUPV3L1, SLC25A6, ZFY-AS1, KAT5, SFXN4, LAGE3, MAP2K2, RPL28, NDUFA2, WAPL, PTTG1, TFB1M, KXD1, APOBEC3D, ARHGEF19, SCAMP5, EIF3A, HSPA8,
SLC37A4, B3GNT4, TTC5, RPL30, ZNF384, TMEM185B, ATG4D, RBM23, BRMS1, ATP5MC2, ZDHHC16, KCNK16, PRPF3, SENP8, DENND2C, HSPA14, HDHD5-AS1, SMG5, PPTC7, NXF1, PIDD1, C8orf33, TSR2, PEX19, CNTN3,
SLC5A8, CIAPIN1, PEX3, BABAM2, TMEM151A, HDAC1, PARD6A, RAB11FIP1, MCM9, AAMP, GNAT1, CPSF1, RAB1B, CMTM2, UBL7, AFG1L, CORO7, MRPS30, TFPT, SLC5A6, LOC100507389, LGI2, ANKRD16, CYRIB, SNN,
GMEB1, SEMA4B, PRPF19, SART1, GALK1, PPAN, ZFYVE27, C1orf35, MCCC1, HMG20B, MRPS7, ECE2, HDHD3, GLIPR1L1, DPY30, EDRF1, B3GNT3, CIAO2A, ARHGEF7, ZNF687, TNNI3, OGFR, VSTM2L, MZT2B, HBM,
KGD4, PATZ1, RPS11, RASAL3, GET3, TXN2, SMIM2-AS1, ABTB2, PDCD2, CHTF8, RANBP1, NXF3, UCHL3, MRPL43, OR1A1, NVL, PFDN6, QRSL1, NDST2, ECRG4, ATP5PB, WNT1, REPS1, TRIP13, SPATA22,
NSUN6, UPF3A, RALGAPA2, XRCC1, GEMIN2, PI16, RPTN, BTRC, AHCY, SUPT20H, CDC37, RBM38, ZNF581, SPIDR, WNT16, DDX54, PTTG3P, RPP30, PDSS1, EIPR1, NAGPA, SNAPC2, TMCO6, SUPT16H, RPL23,
MZT2A, LRRC56, SCN11A, USP31, SMARCD2, DEDD2, ZNF622, AKAP8L, MAP3K4, HMCES, GOT1, CTNND2, ARRB2, MON1B, PNP, VCP, RITA1, IDH3G, TOB2, H3C8, SLC14A2, AP3M1, RPL10L, PPA1, CCNF,
RTEL1, PLK1, CDK1, QARS, KIF2C, NFKB2, LHB, SDR39U1, MAP4K2, C4orf36, AVP, PFDN2, MCMBP, ART4, SF3B2, MTMR12, RHOH, RFC3, CXXC4, IFNW1, HJURP, NELFB, RAB35, INCENP, PPRC1,
GDI2, ACD, RPF2, FKBP6, ADAT2, PRRC2A, SPNS1, ATG9B, SUPT3H, KRTDAP, DLAT, UBE2J2, NAXD, TPD52, VRK3, PREP, CSNK2B, METTL9, GNB1L, SAP25, RCHY1, OTC, KCNC1, NDUFA1, FBXL4,
CCNC, LYRM2, WBP2, VPS29, SZRD1, FCSK, COX15, ZNF207, PLA2G12B, MDH1, RPUSD3, GPR83, NONO, PIGO, DAOA-AS1, IRX1, SPTB, PIP4P1, SAP30BP, GPI, TRIM11, ARL16, WDR27, REXO1, ARRDC2,
FRMPD3, PTPA, PIK3CB, CAPN10, ACP1, LINC00460, HDAC3, LIPH, MLST8, SUPT4H1, ZFPL1, PTAFR, NSMCE1, CIDEA, TSSK6, NAT10, TIAL1, N4BP2L1, ARK2C, VMA12, PUF60, PITPNM1, FAM32A, CDC25C, NDUFA9

Set: DKMG
